Organism: Canis lupus familiaris
Source: Gene Ontology annotations
Aspect: molecular function
Evidence codes: IEA electronic annotation

Genes annotated directly (1):
- SMUG1 (single-strand-selective monofunctional uracil-DNA glycosylase 1): enables, IEA

GO term: single-strand selective uracil DNA N-glycosylase activity
Catalysis of the cleavage of the N-C1' glycosidic bond between the damaged DNA base and the deoxyribose sugar, releasing a free base and leaving an apyrimidinic (AP) site. Enzymes with this activity recognize and remove uracil bases present in single-stranded DNA.
Identifier: GO:0017065
Synonyms: single-strand selective monofunctional uracil-DNA glycosylase activity
Parent terms: is a uracil DNA N-glycosylase activity
